replication fork protection complex
Macaca mulatta, Gene Ontology annotations

A heterotrimeric replication-pausing complex conserved in eukaryotes and associated with the replication fork; the complex stabilizes stalled replication forks and is thought to be involved in coordinating leading- and lagging-strand synthesis and in replication checkpoint signaling. Required for maximal fork speed both in vivo and in vitro.

Identifier: GO:0031298
Synonyms: fork pausing complex; FPC
Parent terms: is a nuclear protein-containing complex; part of nuclear replication fork
Aspect: cellular component
Evidence codes: IBA biological aspect of ancestor; IEA electronic annotation

Genes annotated directly (2):
- TIMELESS (timeless circadian regulator): part of, IBA; IEA
- TIPIN (TIMELESS interacting protein): part of, IBA; IEA
